Organism: Rattus norvegicus
Source: Rat Genome Database, Mammalian Phenotype annotations

Genes whose perturbation gives this phenotype (1):
- Cftr (CF transmembrane conductance regulator): PMID:24608905

Further genes annotated to more specific terms (3):
- Kcnj16 (potassium inwardly-rectifying channel, subfamily J, member 16)
- Lrrk2 (leucine-rich repeat kinase 2)
- Kcnj1 (potassium inwardly-rectifying channel, subfamily J, member 1)

Phenotype: abnormal chloride level
any change in the amount of chloride, the major extracellular anion in mammals; it plays roles in tissue fluid homeostasis and also helps maintain proper blood volume, blood pressure, and body fluid pH
Identifier: MP:0012007
Parent terms: is a abnormal ion homeostasis
Child terms with annotated genes: abnormal circulating chloride level (3)
